microRNA set: SAA1
Species: Homo sapiens
Database: miEAA, NPInter mature

microRNAs (36):
- hsa-miR-3125
- hsa-miR-615-3p
- hsa-miR-3130-3p
- hsa-miR-380-3p
- hsa-miR-1184
- hsa-miR-2116-3p
- hsa-miR-4306
- hsa-miR-628-3p
- hsa-miR-558
- hsa-miR-758-3p
- hsa-miR-103a-2-5p
- hsa-miR-4324
- hsa-miR-2115-3p
- hsa-miR-4330
- hsa-miR-1911-3p
- hsa-miR-185-3p
- hsa-miR-383-5p
- hsa-miR-759
- hsa-miR-4289
- hsa-miR-3137
- hsa-miR-302f
- hsa-miR-210-3p
- hsa-miR-4323
- hsa-miR-1200
- hsa-miR-93-3p
- hsa-miR-517-5p
- hsa-miR-1225-3p
- hsa-miR-1912-3p
- hsa-miR-4303
- hsa-miR-670-3p
- hsa-miR-660-5p
- hsa-miR-764
- hsa-miR-361-3p
- hsa-miR-2278
- hsa-miR-107
- hsa-miR-942-5p
